# epigallocatechin

Organism: Homo sapiens
Source: Harmonizome dataset GeneRIF Biological Term Annotations
Set type: biological term
Association: gene-biological term associations from literature-supported statements describing functions of genes
Measurement: association by literature curation

Genes (18):
- AKT1 (AKT serine/threonine kinase 1)
- TFPI2 (tissue factor pathway inhibitor 2)
- ESR1 (estrogen receptor 1)
- ELP1 (elongator acetyltransferase complex subunit 1)
- HMOX1 (heme oxygenase 1)
- FOXO1 (forkhead box O1)
- KDR (kinase insert domain receptor)
- VEGFA (vascular endothelial growth factor A)
- PRKAA1 (protein kinase AMP-activated catalytic subunit alpha 1)
- IL1R1 (interleukin 1 receptor type 1)
- STAT3 (signal transducer and activator of transcription 3)
- DYRK1A (dual specificity tyrosine phosphorylation regulated kinase 1A)
- NFKB1 (nuclear factor kappa B subunit 1)
- EDN1 (endothelin 1)
- TNNC1 (troponin C1, slow skeletal and cardiac type)
- MAPT (microtubule associated protein tau)
- EFNA1 (ephrin A1)
- G3BP1 (G3BP stress granule assembly factor 1)
